Compounds and their targets, Probes & Drugs
Organism: Homo sapiens

SP16: PLK4 (biochemical pActivity 6.97; cellular pActivity 6.98)
SP26: PLK4 (biochemical pActivity 7.08; cellular pActivity 7.08)
SP30: PLK4 (biochemical pActivity 7.12; cellular pActivity 7.12)
SP25: PLK4 (biochemical pActivity 7.21; cellular pActivity 7.21)
SP20: PLK4 (biochemical pActivity 7.37; cellular pActivity 7.37)
PD081281: PLK4 (biochemical pActivity 7.38)
SP4: PLK4 (biochemical pActivity 7.38; cellular pActivity 7.37)
SP15: PLK4 (biochemical pActivity 7.42; cellular pActivity 7.42)
SP9: PLK4 (biochemical pActivity 7.71; cellular pActivity 7.71)
SP22: PLK4 (biochemical pActivity 7.72; cellular pActivity 7.72)
SP29: PLK4 (biochemical pActivity 7.72; cellular pActivity 7.72)
SP18: PLK4 (biochemical pActivity 7.87; cellular pActivity 7.87)
PD082329: PLK4 (biochemical pActivity 7.89)
SP24: PLK4 (biochemical pActivity 7.89; cellular pActivity 7.89)
SP14: PLK4 (biochemical pActivity 8.03; cellular pActivity 8.03)
SP11: PLK4 (biochemical pActivity 8.04; cellular pActivity 8.04)
SP27: PLK4 (biochemical pActivity 8.08; cellular pActivity 8.08)
SP23: PLK4 (biochemical pActivity 8.09; cellular pActivity 8.09)
SP19: PLK4 (biochemical pActivity 8.0; cellular pActivity 8.0)
PD134651: PLK4 (biochemical pActivity 8.12)
SP1: PLK4 (biochemical pActivity 8.25; cellular pActivity 8.25)
SP3: PLK4 (biochemical pActivity 8.26; cellular pActivity 8.26)
SP28: PLK4 (biochemical pActivity 8.26; cellular pActivity 8.26)
PD134657: PLK4 (biochemical pActivity 8.34)
SP13: PLK4 (biochemical pActivity 8.44; cellular pActivity 8.44)
SP17: PLK4 (biochemical pActivity 8.51; cellular pActivity 8.51)
SP10: PLK4 (biochemical pActivity 8.59; cellular pActivity 8.59)
PD081731: PLK4 (biochemical pActivity 8.64)
PD083759: PLK4 (biochemical pActivity 8.7)
PD134659: PLK4 (biochemical pActivity 8.7)
PD144370: PLK4 (biochemical pActivity 8.7)
SP12: PLK4 (biochemical pActivity 8.72; cellular pActivity 8.72)
PD134661: PLK4 (biochemical pActivity 8.74)
PD134653: PLK4 (biochemical pActivity 8.77)
PD082121: PLK4 (biochemical pActivity 8.8)
SP2: PLK4 (biochemical pActivity 8.82; cellular pActivity 8.82)
PD083492: PLK4 (biochemical pActivity 8.85)
PD084597: PLK4 (biochemical pActivity 8.85); CYP2C19 (biochemical pActivity 6.22); CYP2C9 (biochemical pActivity 5.85)
PD134655: PLK4 (biochemical pActivity 8.96)
PD134663: PLK4 (biochemical pActivity 8.97)
